Relations of Homo sapiens AHRR in curated interaction databases, through Pathway Commons

AHRR interacts with ANKRA2 (BioGRID) [PMID 17949687]; ARNT (BioGRID/HPRD) [PMID 9887096]; ESR1 (BioGRID) [PMID 18565642]; HDAC4 (BioGRID) [PMID 17949687]; HDAC5 (BioGRID) [PMID 17949687]; HIF3A (IntAct) [PMID 16126907]; VIRMA (BioGRID) [PMID 29507755].